Organism: Xenopus tropicalis
Source: Gene Ontology annotations
Aspect: biological process
Evidence codes: IBA biological aspect of ancestor; IEA electronic annotation

Genes annotated directly (1):
- spata2 (spermatogenesis associated 2): acts upstream of or within, IEA | involved in, IBA

Further genes annotated to more specific terms (3):
- zbp1 (Z-DNA binding protein 1)
- adprs (ADP-ribosylserine hydrolase)
- birc2 (baculoviral IAP repeat containing 2)

GO term: regulation of necroptotic process
Any process that modulates the rate, frequency or extent of a necroptotic process, a necrotic cell death process that results from the activation of endogenous cellular processes, such as signaling involving death domain receptors or Toll-like receptors.
Identifier: GO:0060544
Parent terms: is a regulation of programmed necrotic cell death
Regulates: regulates necroptotic process
Child terms with annotated genes: positive regulation of necroptotic process (1); negative regulation of necroptotic process (2)
